Relations of Homo sapiens UBB in curated interaction databases, through Pathway Commons (part 1 of 2)

UBB interacts with AANAT (BioGRID) [PMID 33961781]; ABCB1 (BioGRID) [PMID 29997495]; ABHD10 (DIP) [PMID 26455799]; ACBD5 (BioGRID) [PMID 34079125]; ACD (IntAct/DIP) [PMID 22101936]; ACE2 (BioGRID) [PMID 36584595]; ACER1 (BioGRID) [PMID 30021884]; ACTB (IntAct) [PMID 15047060]; ACVR1 (BioGRID) [PMID 15761153]; ADARB1 (BioGRID) [PMID 32433965]; ADRB2 (BioGRID) [PMID 23798571]; ADRM1 (DIP/BioGRID) [PMID 18497817, 18497827, 28292943, 28442575]; AFG3L2 (BioGRID) [PMID 33961781]; AHCY (IntAct/BioGRID) [PMID 28877994, 35831314]; AHCYL1 (BioGRID) [PMID 22939629]; AIFM1 (DIP/BioGRID) [PMID 26455799, 35831314]; AIMP2 (DIP) [PMID 18695251]; AIRE (BioGRID) [PMID 23443559]; AKAP13 (IntAct/BioGRID) [PMID 26186194, 28514442, 33961781]; AKT1 (IntAct/DIP/BioGRID) [PMID 18292230, 31980649]; AKT2 (IntAct/BioGRID) [PMID 28514442, 33961781]; AMFR (DIP) [PMID 16407162, 23123110]; ANKRD9 (BioGRID) [PMID 33961781]; ANTXR2 (DIP) [PMID 20080640]; ANXA1 (IntAct) [PMID 15047060].
UBB interacts with ANXA2 (IntAct/BioGRID) [PMID 15047060, 35831314]; ANXA6 (IntAct) [PMID 15047060]; AP2M1 (IntAct) [PMID 24189400]; AP2S1 (IntAct/BioGRID) [PMID 28514442, 33961781]; APBA3 (BioGRID) [PMID 26186194]; APBB3 (IntAct/BioGRID) [PMID 28514442, 33961781]; APOBEC3B (BioGRID) [PMID 34004371]; APOBEC3G (DIP) [PMID 18836454]; APOL2 (IntAct/BioGRID) [PMID 26186194, 28514442, 33961781]; APP (IntAct/BioGRID) [PMID 20205790, 32814053]; AR (BioGRID) [PMID 32814769]; ARAF (IntAct/BioGRID) [PMID 29777862, 31980649]; ARF6 (BioGRID) [PMID 34079125]; ARHGAP24 (BioGRID) [PMID 36168627]; ARIH1 (DIP) [PMID 21532592]; ARIH2 (BioGRID) [PMID 31253590]; ARK2C (DIP) [PMID 23610558]; ARK2N (BioGRID) [PMID 33961781]; ARL16 (BioGRID) [PMID 33961781]; ARL2BP (DIP/BioGRID) [PMID 26455799, 33961781]; ARL3 (DIP) [PMID 26455799]; ARPC5 (IntAct/BioGRID) [PMID 28514442, 33961781]; ARRB1 (IntAct/BioGRID) [PMID 17620599]; ARRB2 (IntAct/BioGRID) [PMID 17620599]; ARRDC3 (BioGRID) [PMID 32296183].
UBB interacts with ASB9 (IntAct/BioGRID) [PMID 26186194, 28514442, 33961781]; ASXL1 (BioGRID) [PMID 36180891]; ASXL2 (BioGRID) [PMID 36180891]; ASXL3 (BioGRID) [PMID 36180891]; ATG4A (BioGRID) [PMID 33961781]; ATP5F1A (IntAct) [PMID 15047060]; ATP6V0D1 (IntAct/BioGRID) [PMID 28514442, 33961781]; ATXN3 (IntAct/BioGRID/HPRD) [PMID 12857950, 16525503, 29111377]; AURKA (BioGRID) [PMID 23443559]; AURKB (BioGRID) [PMID 23443559]; AXIN1 (DIP) [PMID 19759537]; AXIN2 (DIP) [PMID 19759537]; B3GAT1 (BioGRID) [PMID 34079125]; B9D2 (BioGRID) [PMID 33961781]; BAG2 (IntAct) [PMID 18457437]; BASP1 (BioGRID) [PMID 24981860]; BAX (DIP) [PMID 18362350]; BCAP31 (BioGRID) [PMID 34079125]; BCL10 (DIP) [PMID 17213322, 18287044]; BCL2L1 (BioGRID) [PMID 33961781]; BCL6 (DIP) [PMID 22113614]; BIK (DIP) [PMID 17535899]; BIRC2 (DIP/HPRD) [PMID 16510124, 25383668]; BIRC3 (DIP/BioGRID/HPRD) [PMID 16510124, 22902369, 30948266]; BIRC7 (DIP) [PMID 22902369].
UBB interacts with BMPR1B (BioGRID/HPRD) [PMID 15761153]; BORCS6 (BioGRID) [PMID 34079125]; BRAF (IntAct/BioGRID) [PMID 31980649]; BRAP (IntAct/BioGRID) [PMID 25820252]; BRCA1 (BIND/DIP/HPRD) [PMID 11320250, 17873885]; BRD2 (IntAct) [PMID 21179020]; BRK1 (BioGRID) [PMID 33961781]; BTBD6 (IntAct/BioGRID) [PMID 28514442, 33961781]; BTRC (DIP) [PMID 24561623]; BUB3 (BioGRID) [PMID 33961781]; C11orf52 (BioGRID) [PMID 34079125]; CACYBP (BioGRID) [PMID 31754404]; CALCOCO2 (IntAct/BioGRID) [PMID 25416956, 28514442, 30309841, 33961781]; CAPN15 (BioGRID) [PMID 33961781]; CARD11 (DIP) [PMID 19815501]; CASP8 (IntAct) [PMID 19427028]; CAV1 (BioGRID) [PMID 34079125]; CAV3 (IntAct/BioGRID) [PMID 28514442, 33961781]; CBL (DIP/BioGRID/HPRD) [PMID 18632619, 20308550, 36470425]; CBLB (DIP/HPRD) [PMID 12218189, 16007098, 20308550, 22158902]; CBLN4 (BioGRID) [PMID 33961781]; CCAR2 (BioGRID) [PMID 35271311]; CCDC50 (IntAct) [PMID 18029035]; CCNB1 (IntAct/BioGRID) [PMID 23708605, 31814919]; CCNB1IP1 (IntAct) [PMID 12612082].
UBB interacts with CCND1 (DIP) [PMID 19412162, 20439707]; CCNF (BioGRID) [PMID 33729478]; CCNQ (IntAct/BioGRID) [PMID 26186194, 28514442, 33961781]; CCNT1 (BioGRID) [PMID 33961781]; CCNT2 (BioGRID) [PMID 33961781]; CD207 (BioGRID) [PMID 30021884]; CD3D (DIP) [PMID 16407162]; CD4 (IntAct/BioGRID) [PMID 15047060, 30021884]; CDC20 (BioGRID) [PMID 23443559]; CDC25A (HPRD) [PMID 10827953]; CDC27 (DIP) [PMID 20439707]; CDC34 (IntAct/DIP/HPRD) [PMID 16123592, 16286470, 18723677, 24316736]; CDC6 (IntAct) [PMID 10995389]; CDC73 (BioGRID) [PMID 27462432]; CDH19 (BioGRID) [PMID 28514442, 33961781]; CDIP1 (IntAct/BioGRID) [PMID 32296183]; CDK5R1 (DIP) [PMID 19965374]; CDK7 (BioGRID) [PMID 36042349]; CDKN1A (IntAct/DIP/BioGRID) [PMID 17662948, 19541625, 23443559]; CDKN1B (BIND/DIP/HPRD) [PMID 15469821, 17050680]; CDKN2A (DIP) [PMID 20208519, 23851489]; CDT1 (HPRD) [PMID 16407252]; CDX2 (HPRD) [PMID 16027724]; CENPH (BioGRID) [PMID 33961781]; CEP250 (BioGRID) [PMID 23443559].
UBB interacts with CEP57 (BioGRID) [PMID 23443559]; CEP76 (BioGRID) [PMID 23443559]; CFAP299 (BioGRID) [PMID 33961781]; CFAP36 (DIP) [PMID 26455799]; CFAP47 (IntAct/BioGRID) [PMID 28514442, 33961781]; CFL1 (BioGRID) [PMID 22939629]; CFTR (IntAct/DIP/BioGRID) [PMID 17110338, 25406061]; CHCHD4 (BioGRID) [PMID 33961781]; CHEK1 (HPRD) [PMID 16137618]; CHEK2 (DIP) [PMID 22266820]; CHRNB4 (BioGRID) [PMID 33961781]; CHURC1 (BioGRID) [PMID 33961781]; CIAO1 (BioGRID) [PMID 24981860]; CIB4 (IntAct/BioGRID) [PMID 26186194, 28514442, 33961781]; CITED1 (BioGRID) [PMID 33961781]; CKAP4 (BioGRID) [PMID 34079125]; CLEC4E (BioGRID) [PMID 33961781]; CLK2 (IntAct) [PMID 26847545]; CLMN (BioGRID) [PMID 35271311]; CLNS1A (BioGRID) [PMID 22939629]; CLRN2 (BioGRID) [PMID 33961781]; CLSTN1 (BioGRID) [PMID 33961781]; CNP (BioGRID) [PMID 33961781]; CNPPD1 (IntAct/BioGRID) [PMID 28514442, 33961781]; COMMD8 (IntAct/BioGRID) [PMID 28514442, 33961781].
UBB interacts with COPS4 (DIP) [PMID 23314863]; COPS7B (IntAct/BioGRID) [PMID 28514442, 33961781]; COPS8 (BioGRID) [PMID 33961781]; CPA6 (IntAct/BioGRID) [PMID 28514442, 33961781]; CRBN (DIP) [PMID 24292623, 25043012]; CREBBP (DIP) [PMID 19805293]; CRMP1 (BioGRID) [PMID 30021884]; CRY1 (BioGRID) [PMID 25756610]; CRYAA (BioGRID) [PMID 33961781]; CRYBA4 (IntAct/BioGRID) [PMID 28514442, 33961781]; CSNK1A1 (DIP) [PMID 26131937]; CSNK1G3 (IntAct/BioGRID) [PMID 28514442, 33961781]; CTAG1A (BioGRID) [PMID 33961781]; CTAG1B (BioGRID) [PMID 33961781]; CTLA4 (BioGRID) [PMID 33961781]; CTNNB1 (DIP) [PMID 24561623]; CTTN (IntAct) [PMID 28877994]; CUL1 (DIP) [PMID 18264111, 23314863]; CUL2 (DIP) [PMID 22466964]; CUL3 (IntAct) [PMID 19427028]; CUL4A (BioGRID) [PMID 36688959]; CUL4B (BioGRID) [PMID 28225217]; CUL9 (BioGRID) [PMID 33961781]; CUTA (IntAct/BioGRID) [PMID 28514442, 33961781]; CXADR (BioGRID) [PMID 34079125].
UBB interacts with CYP17A1 (BioGRID) [PMID 33961781]; CYP7B1 (IntAct/BioGRID) [PMID 28514442, 33961781]; CYTH1 (IntAct/BioGRID) [PMID 29420262, 33961781]; DAAM2 (BioGRID) [PMID 33961781]; DAZAP2 (IntAct/BioGRID/HPRD) [PMID 16189514, 21516116, 21900206, 25416956, 32296183]; DCAF16 (BioGRID) [PMID 33961781]; DDB1 (DIP) [PMID 23314863]; DDX3X (IntAct) [PMID 15047060]; DDX5 (IntAct) [PMID 15047060]; DENND2D (BioGRID) [PMID 30021884]; DENND6A (BioGRID) [PMID 34079125]; DENR (HPRD) [PMID 16874301]; DESI1 (IntAct/BioGRID) [PMID 32296183]; DFFB (IntAct/BioGRID) [PMID 28514442, 33961781]; DGCR2 (BioGRID) [PMID 33961781]; DHFR2 (BioGRID) [PMID 34079125]; DHRS2 (IntAct) [PMID 15047060]; DHX57 (IntAct/BioGRID) [PMID 28514442, 33961781]; DISC1 (IntAct) [PMID 29961565]; DKK3 (BioGRID) [PMID 28514442, 33961781]; DLGAP4 (IntAct/HPRD) [PMID 16169070]; DNAAF9 (DIP) [PMID 26455799]; DNAH5 (BioGRID) [PMID 30021884]; DNAJB2 (IntAct/BioGRID/HPRD) [PMID 15936278, 16462748, 26186194, 28514442, 33961781]; DNAJC2 (DIP) [PMID 21179169].
UBB interacts with DNMT1 (DIP/BioGRID) [PMID 19282482, 21151116, 29471350]; DPP8 (BioGRID) [PMID 33961781]; DUSP1 (IntAct/HPRD) [PMID 16286470]; DVL2 (BioGRID) [PMID 36398662]; EBAG9 (BioGRID) [PMID 34079125]; ECT2 (BioGRID) [PMID 22990118]; EEF1AKMT3 (BioGRID) [PMID 23349634]; EEF1B2 (IntAct) [PMID 15047060]; EFCAB11 (BioGRID) [PMID 33961781]; EGFR (IntAct/DIP/HPRD) [PMID 12218189, 15657067, 17940017, 19531499, 19620960, 20308550]; EID1 (IntAct/BioGRID) [PMID 28514442, 33961781]; EIF2B2 (IntAct/BioGRID) [PMID 28514442, 33961781]; EIF2S2 (BioGRID) [PMID 27082860]; EIF3B (IntAct) [PMID 15047060]; EIF3C (IntAct) [PMID 15047060]; EIF3D (IntAct) [PMID 15047060]; EIF3E (IntAct) [PMID 15047060]; EIF3I (IntAct) [PMID 15047060]; EIF3K (IntAct) [PMID 15047060]; EIF3M (IntAct) [PMID 15047060]; EIF4A2 (IntAct) [PMID 15047060]; ELF4 (HPRD) [PMID 16581786]; ELOVL5 (BioGRID) [PMID 34079125]; EMX2 (BioGRID) [PMID 30021884]; ENO1 (IntAct) [PMID 15047060].
UBB interacts with ENSA (IntAct/BioGRID) [PMID 28514442]; ENTREP1 (IntAct) [PMID 34927784]; EP300 (DIP) [PMID 19805293]; EPN2 (BioGRID) [PMID 32296183]; EPN3 (IntAct/BioGRID) [PMID 26186194, 28514442, 33961781]; EPS15 (HPRD) [PMID 16429130]; EPS8 (DIP) [PMID 23314863]; ERBB2 (DIP/HPRD) [PMID 12239347, 19218427, 19933325]; ERBB4 (DIP) [PMID 18334649]; ERN1 (DIP) [PMID 26551274]; ERRFI1 (IntAct) [PMID 24189400]; ESR1 (IntAct/DIP) [PMID 17392432, 21182205]; ETV1 (DIP) [PMID 21572435]; EZH2 (BioGRID) [PMID 24457600]; FAAP20 (DIP) [PMID 22266823]; FADS3 (IntAct/BioGRID) [PMID 28514442, 33961781]; FAF1 (BioGRID) [PMID 28443643, 35704671]; FAF2 (IntAct/BioGRID) [PMID 18775313, 26186194, 28514442, 33961781]; FAM135A (BioGRID) [PMID 35271311]; FAM153B (BioGRID) [PMID 26186194, 33961781]; FAM168A (BioGRID) [PMID 32296183]; FAM86B2 (BioGRID) [PMID 23349634]; FAM8A1 (IntAct/BioGRID) [PMID 28514442, 33961781]; FANCD2 (HPRD) [PMID 15694335]; FANCG (IntAct/BioGRID) [PMID 28514442, 33961781].
UBB interacts with FANCI (DIP) [PMID 17460694]; FARSB (IntAct) [PMID 15047060]; FAXC (BioGRID) [PMID 33961781]; FBLN2 (BioGRID) [PMID 33961781]; FBXL15 (BioGRID) [PMID 33961781]; FBXL16 (IntAct/BioGRID) [PMID 28514442, 33961781]; FBXL21P (IntAct/BioGRID) [PMID 28514442, 33961781]; FBXO2 (BioGRID) [PMID 33961781]; FBXO6 (IntAct/BioGRID) [PMID 22268729, 26186194, 28514442, 33961781]; FBXO7 (BioGRID) [PMID 27503909]; FBXW11 (HPRD) [PMID 16651270]; FBXW5 (DIP) [PMID 23314863]; FIS1 (HPRD) [PMID 16874301]; FLAD1 (BioGRID) [PMID 33961781]; FLOT1 (BioGRID) [PMID 34079125]; FLT3 (IntAct) [PMID 19620960]; FN1 (BioGRID) [PMID 19738201]; FNDC3A (BioGRID) [PMID 32963011]; FNTB (IntAct/BioGRID) [PMID 26186194, 28514442, 33961781]; FSCN1 (IntAct) [PMID 20603015]; FSHR (HPRD) [PMID 12960054]; FST (BioGRID) [PMID 33961781]; FUOM (BioGRID) [PMID 33961781]; FUZ (IntAct/BioGRID) [PMID 28514442, 33961781]; FZR1 (BioGRID) [PMID 33306668].
UBB interacts with GAGE1 (BioGRID) [PMID 33961781]; GAPDH (IntAct) [PMID 15047060]; GATD1 (BioGRID) [PMID 33961781]; GBF1 (BioGRID) [PMID 31519766]; GCG (BioGRID) [PMID 30713523, 33961781]; GCNT1 (BioGRID) [PMID 28514442, 33961781]; GGA1 (IntAct/HPRD) [PMID 15143060]; GGA3 (BIND/IntAct/BioGRID) [PMID 15039775, 15701688, 20150893]; GJA1 (BioGRID) [PMID 34079125]; GJD3 (BioGRID) [PMID 34079125]; GLI2 (HPRD) [PMID 16651270]; GLS (DIP) [PMID 20921411]; GLT1D1 (IntAct/BioGRID) [PMID 28514442, 33961781]; GMCL2 (BioGRID) [PMID 33961781]; GNAI2 (IntAct) [PMID 15047060]; GNG8 (BioGRID) [PMID 33961781]; GPR143 (DIP) [PMID 21730137]; GPR21 (IntAct/BioGRID) [PMID 28514442, 33961781]; GPS1 (DIP) [PMID 23314863]; GRB10 (IntAct/BioGRID) [PMID 31980649]; GRB2 (IntAct/BioGRID) [PMID 12577067, 20936779, 24189400]; GRTP1 (IntAct/BioGRID) [PMID 28514442, 33961781]; GYG2 (BioGRID) [PMID 33961781]; H1-10 (DIP) [PMID 26503038]; H1-4 (BioGRID) [PMID 30021884].
UBB interacts with H2AB1 (BioGRID) [PMID 33961781]; H2AC11 (IntAct) [PMID 27462807]; H2AC12 (BioGRID) [PMID 30021884]; H2AC13 (IntAct) [PMID 27462807]; H2AC15 (IntAct) [PMID 27462807]; H2AC16 (IntAct) [PMID 27462807]; H2AC17 (IntAct) [PMID 27462807]; H2AC25 (DIP) [PMID 20080676, 21706008]; H2AC4 (BioGRID) [PMID 30021884]; H2AC8 (BioGRID) [PMID 30021884]; H2AP (BioGRID) [PMID 33961781]; H2AX (IntAct/DIP/BioGRID) [PMID 18001824, 19202061, 28242625]; H2AZ1 (BioGRID) [PMID 28242625, 35271311]; H2BC10 (IntAct) [PMID 15047060, 27462807]; H2BC12L (BioGRID) [PMID 30021884]; H2BC18 (BioGRID) [PMID 30021884]; H2BC21 (DIP/BioGRID) [PMID 21706008, 30021884]; H2BC4 (IntAct) [PMID 15047060, 27462807]; H2BC6 (IntAct) [PMID 15047060, 27462807]; H2BC7 (IntAct) [PMID 15047060, 27462807]; H2BC8 (IntAct) [PMID 15047060, 27462807]; H2BC9 (BioGRID) [PMID 30021884]; H3-4 (BioGRID) [PMID 30021884]; H3C1 (IntAct) [PMID 21179020]; H3C10 (IntAct) [PMID 21179020].
UBB interacts with H3C11 (IntAct) [PMID 21179020]; H3C12 (IntAct) [PMID 21179020]; H3C2 (IntAct) [PMID 21179020]; H3C3 (IntAct) [PMID 21179020]; H3C4 (IntAct) [PMID 21179020]; H3C6 (IntAct) [PMID 21179020]; H3C7 (IntAct) [PMID 21179020]; H3C8 (IntAct) [PMID 21179020]; H4C1 (BioGRID) [PMID 30021884]; H4C11 (BioGRID) [PMID 30021884]; H4C12 (BioGRID) [PMID 30021884]; H4C13 (BioGRID) [PMID 30021884]; H4C14 (BioGRID) [PMID 30021884]; H4C15 (BioGRID) [PMID 30021884]; H4C16 (BioGRID) [PMID 30021884]; H4C2 (BioGRID) [PMID 30021884]; H4C3 (BioGRID) [PMID 30021884]; H4C4 (BioGRID) [PMID 30021884]; H4C5 (BioGRID) [PMID 30021884]; H4C6 (BioGRID) [PMID 30021884]; H4C8 (BioGRID) [PMID 30021884]; H4C9 (BioGRID) [PMID 30021884]; HAO2 (IntAct/BioGRID) [PMID 28514442, 33961781]; HAUS2 (BioGRID) [PMID 23443559]; HAVCR1 (BioGRID) [PMID 29742433].
UBB interacts with HAX1 (BioGRID) [PMID 32877691]; HBG2 (BioGRID) [PMID 33961781]; HDAC2 (BioGRID) [PMID 30737378]; HDAC5 (HPRD) [PMID 12354939]; HDAC6 (BioGRID/HPRD) [PMID 12354939, 35271311]; HDGF (BioGRID) [PMID 21907836]; HECTD1 (BioGRID) [PMID 33711283]; HERC3 (HPRD) [PMID 11163799]; HERPUD1 (DIP) [PMID 17310145, 19223579]; HEXIM1 (BioGRID) [PMID 29845934, 33961781]; HFE (DIP) [PMID 20805500]; HGS (IntAct/BioGRID/HPRD) [PMID 11916981, 12207904, 16429130, 16462748, 20150893]; HLA-A (HPRD) [PMID 14722266]; HLA-DRB3 (BioGRID) [PMID 33961781]; HMGA1 (BioGRID) [PMID 35271311]; HMGCS1 (BioGRID) [PMID 33961781]; HNRNPA1 (IntAct) [PMID 15047060]; HNRNPA2B1 (IntAct/BioGRID) [PMID 15047060, 22939629]; HNRNPD (IntAct) [PMID 15047060]; HNRNPH1 (IntAct) [PMID 15047060]; HNRNPL (DIP) [PMID 23976881]; HNRNPU (BioGRID) [PMID 26496610]; HOXA5 (BioGRID) [PMID 24981860]; HSD17B11 (BioGRID) [PMID 34079125]; HSD17B3 (BioGRID) [PMID 33961781].
UBB interacts with HSD3B7 (BioGRID) [PMID 34079125]; HSF1 (BioGRID) [PMID 36339263]; HSP90AA1 (IntAct/BioGRID) [PMID 15047060, 36497031]; HSP90AB1 (IntAct/BioGRID) [PMID 15047060, 26344197]; HSPA5 (DIP/BioGRID) [PMID 26551274, 36042349]; HSPA8 (IntAct/HPRD) [PMID 14612456, 15047060, 16169070]; HSPD1 (IntAct) [PMID 15047060]; HUWE1 (BioGRID) [PMID 25147182, 35271311]; ID2 (DIP) [PMID 26388029]; IFI16 (BioGRID) [PMID 31665637]; IFIH1 (DIP) [PMID 17460044]; IGF1R (BioGRID/HPRD) [PMID 18632619, 27684187]; IKBKB (HPRD) [PMID 16267042]; IKBKG (BIND/IntAct/DIP/BioGRID/HPRD) [PMID 14695475, 14743216, 17101977, 19675569, 21455180, 21455181 and 2 more]; IKZF1 (DIP) [PMID 24292623]; IL20RA (IntAct/BioGRID) [PMID 28514442, 33961781]; IL36RN (IntAct/BioGRID) [PMID 28514442, 33961781]; IMMT (DIP) [PMID 20880836]; IMPDH2 (BioGRID) [PMID 34079125]; INF2 (BioGRID) [PMID 33961781]; INPP5K (IntAct/BioGRID) [PMID 28514442, 33961781]; INS (BioGRID) [PMID 32457219]; INSR (DIP) [PMID 23354051]; INTU (IntAct/BioGRID) [PMID 28514442]; IP6K2 (DIP) [PMID 21262846].
UBB interacts with IQCB1 (BioGRID) [PMID 21565611]; IRF1 (DIP) [PMID 17942705]; IRF3 (IntAct) [PMID 24622840]; ITCH (IntAct/DIP) [PMID 17592138, 17719543]; ITGA4 (BioGRID) [PMID 22623428]; ITPK1 (DIP) [PMID 22308441]; JAK2 (IntAct) [PMID 19620960]; JMJD1C (DIP) [PMID 24240613]; JUN (DIP/HPRD) [PMID 8087846, 17592138]; KANSL3 (HPRD) [PMID 16169070]; KAT6A (BioGRID) [PMID 36180891]; KCNA5 (DIP) [PMID 17261810]; KCNE3 (BioGRID) [PMID 33961781]; KCNG1 (BioGRID) [PMID 33961781]; KCNK3 (BioGRID) [PMID 30021884]; KCNS3 (IntAct/BioGRID) [PMID 28514442, 33961781]; KDF1 (BioGRID) [PMID 32239614]; KDM1A (BioGRID) [PMID 34079125]; KDM5C (IntAct/BioGRID) [PMID 24981860]; KHDRBS1 (HPRD) [PMID 8702753]; KIAA1549 (BioGRID) [PMID 31980649]; KIT (IntAct) [PMID 19620960]; KLF1 (DIP) [PMID 24139988]; KLK1 (BioGRID) [PMID 33961781]; KLK3 (BioGRID) [PMID 26186194, 28514442].
UBB interacts with KLRG2 (BioGRID) [PMID 28514442, 33961781]; KPNB1 (IntAct) [PMID 15047060]; KRAS (BioGRID) [PMID 34079125]; KRT17 (BioGRID) [PMID 29859926]; KXD1 (BioGRID) [PMID 33961781]; L3MBTL1 (DIP) [PMID 22120668]; LAGE3 (BioGRID) [PMID 33961781]; LAMP1 (BioGRID) [PMID 34079125]; LAMTOR1 (BioGRID) [PMID 34079125]; LAPTM5 (BioGRID/HPRD) [PMID 15231748]; LARP7 (BioGRID) [PMID 29845934]; LAT (DIP) [PMID 21282648]; LATS2 (DIP) [PMID 25438054]; LCK (IntAct) [PMID 15047060]; LGALS13 (IntAct/BioGRID) [PMID 28514442, 33961781]; LIG4 (BioGRID) [PMID 22990118]; LIMK2 (IntAct/BioGRID) [PMID 28514442, 33961781]; LITAF (IntAct/BioGRID) [PMID 28514442, 32296183, 33961781]; LMO2 (BioGRID) [PMID 33961781]; LNPK (BioGRID) [PMID 34079125]; LRP6 (DIP) [PMID 18378904]; LRPPRC (IntAct) [PMID 15047060]; LRRK2 (DIP) [PMID 19196961]; LTBR (IntAct/BioGRID) [PMID 26186194, 28514442, 33961781]; LUCAT1 (BioGRID) [PMID 30690837].
UBB interacts with LYN (BIND/BioGRID/HPRD) [PMID 11046148, 34079125]; MAGEA3 (BioGRID) [PMID 31267705]; MAGED2 (BioGRID) [PMID 23443559]; MAGIX (BioGRID) [PMID 30021884]; MAGOH (IntAct/BioGRID) [PMID 26186194, 28514442, 33961781]; MALT1 (BIND) [PMID 14695475]; MAP1LC3B (IntAct) [PMID 18083104]; MAP3K1 (IntAct) [PMID 14743216]; MAP3K2 (BioGRID) [PMID 36736316]; MAP3K3 (IntAct/BioGRID) [PMID 14743216, 36736316]; MAP4K3 (DIP) [PMID 19587239]; MAPK6 (BioGRID) [PMID 21900206]; MAPK8 (IntAct) [PMID 31585087]; MAPT (DIP/HPRD) [PMID 14612456, 18292230, 25686248]; MARK3 (DIP) [PMID 17726107]; MAST2 (HPRD) [PMID 14764729]; MAVS (DIP) [PMID 17460044]; MCL1 (DIP) [PMID 20023629]; MCM2 (BioGRID) [PMID 25963833]; MCM5 (BioGRID) [PMID 25963833]; MCM7 (IntAct) [PMID 17310990]; MDC1 (DIP) [PMID 24240613]; MDM2 (IntAct/DIP/BioGRID/HPRD) [PMID 17290220, 17936559, 18632619, 19805293, 22056774, 30690837]; MDM4 (IntAct) [PMID 20705607]; MED10 (IntAct/BioGRID) [PMID 15175163, 33961781].
UBB interacts with MED15 (HPRD) [PMID 16904669]; MED20 (IntAct/BioGRID) [PMID 25281560, 33961781]; MED29 (IntAct) [PMID 15175163]; MED9 (IntAct) [PMID 15175163]; MEIS2 (DIP) [PMID 25043012]; MEPCE (BioGRID) [PMID 29845934, 33961781]; METTL21C (BioGRID) [PMID 23349634]; METTL23 (BioGRID) [PMID 23349634]; MFN2 (DIP/BioGRID) [PMID 23620051, 32877691]; MGMT (BioGRID) [PMID 16226712]; MIB1 (BioGRID) [PMID 31462741]; MICA (DIP) [PMID 18230726]; MIGA2 (IntAct/BioGRID) [PMID 28514442, 33961781]; MINDY1 (BioGRID) [PMID 28082312]; MINDY3 (IntAct/BioGRID) [PMID 26186194, 28514442, 33961781]; MKRN2 (BioGRID) [PMID 32460013]; MMAB (BioGRID) [PMID 33961781]; MME (IntAct) [PMID 15047060]; MOAP1 (DIP) [PMID 17535899]; MORF4L1 (DIP) [PMID 21706008]; MOV10 (BioGRID) [PMID 22658674]; MSN (BioGRID) [PMID 35831314]; MT1M (BioGRID) [PMID 33961781]; MTA1 (DIP) [PMID 21555589]; MTCH2 (BioGRID) [PMID 27684187, 32877691].
UBB interacts with MTHFR (BioGRID) [PMID 33961781]; MTMR4 (BioGRID) [PMID 33961781]; MTURN (IntAct/BioGRID) [PMID 32296183]; MXD1 (DIP) [PMID 18451027]; MYBL2 (HPRD) [PMID 10871850]; MYC (DIP/BioGRID/HPRD) [PMID 16247449, 18413597, 35013218]; MYCBP (BioGRID) [PMID 33961781]; MYCN (BioGRID) [PMID 35013218]; MYL12A (IntAct) [PMID 15047060]; MYL6 (IntAct) [PMID 15047060]; MYO1D (IntAct/BioGRID) [PMID 26186194, 28514442, 33961781]; MYO6 (IntAct) [PMID 16499958]; N4BP2L2 (HPRD) [PMID 15039775]; NAA40 (BioGRID) [PMID 28514442, 33961781]; NAP1L1 (BioGRID) [PMID 30021884]; NAPA (IntAct) [PMID 28877994]; NAPG (IntAct) [PMID 28877994]; NBR1 (IntAct) [PMID 19250911]; NCK1 (BioGRID) [PMID 21900206]; NCL (IntAct/BioGRID) [PMID 15047060, 35271311]; NDN (BioGRID) [PMID 32529326]; NEDD4 (IntAct/DIP/BioGRID/HPRD) [PMID 17719543, 18632619, 21399620, 23644597, 24981860, 25438670]; NEDD8 (BioGRID) [PMID 28292943]; NEIL3 (BioGRID) [PMID 31980815]; NEXN (BioGRID) [PMID 33961781].
UBB interacts with NEXN-AS1 (BioGRID) [PMID 30021884]; NFE2 (DIP) [PMID 19966288]; NFE2L2 (DIP) [PMID 17015834, 18757741]; NFKB2 (IntAct) [PMID 14743216]; NFKBIA (DIP) [PMID 17206147, 18723677, 24509793]; NFKBIB (IntAct) [PMID 14743216]; NICN1 (IntAct/BioGRID) [PMID 28514442, 33961781]; NKD2 (DIP) [PMID 18757723]; NLGN4Y (BioGRID) [PMID 33961781]; NLRP1 (BioGRID) [PMID 30021884]; NME2 (BioGRID) [PMID 33961781]; NME3 (BioGRID) [PMID 33961781]; NMNAT2 (DIP) [PMID 23610559]; NOS1 (DIP) [PMID 23222885]; NOS2 (DIP) [PMID 20634424]; NOTCH1 (DIP) [PMID 17909182, 20823234, 25344755]; NOTCH2 (BioGRID) [PMID 33961781]; NPC1 (BioGRID) [PMID 33144569]; NPEPPS (BioGRID) [PMID 33961781]; NPLOC4 (BioGRID) [PMID 35271311]; NPM1 (IntAct/BioGRID) [PMID 15047060, 34079125]; NR1D1 (DIP) [PMID 20534529]; NR1I3 (IntAct/BioGRID) [PMID 26186194, 28514442, 33961781]; NR2C2 (IntAct/BioGRID) [PMID 28514442, 33961781]; NR3C1 (BioGRID/HPRD) [PMID 11146632, 35124280].